PMC6606589-41467 2019 10756 MOESM5 ESM.xlsx-Glutamatergic Neuron Down-Index
Homo sapiens, Enrichr library Rummagene signatures

Study: PMC6606589
Set type: gene sets mined from supplementary tables of open-access papers
Resource: https://rummagene.com/

Labelled down (46):
PRRC2C, MT-ND4, SNAP91, UBQLN2, MT-ND2, RPL37AP8, MT-ND1, AHI1, KAZN, EEF1A2, MT-ATP6, DHFR, ZNF780A, MT-CO3, MPHOSPH8, RFNG, MT2A, SLC22A9, DHFR2, TIMM23, PNISR, SLC22A25, MT-ND3, MT-CYB, LUC7L3,
BRD9, RPL38, RPL37, CHN1, CAMK2N1, SLF1, MT1X, MT-CO2, RPL37A, GNAS, CENPC, PDCD7, SLC22A10, TIMM23B, ZMYM3, PHF11, ARF1, NSD3, AGBL4, ZNF780B, KTN1
